lipid transfer activity
Candida dubliniensis CD36, Gene Ontology annotations

Removes a lipid from a membrane or a monolayer lipid particle, transports it through the aqueous phase while protected in a hydrophobic pocket, and brings it to an acceptor membrane or lipid particle. This results in intermembrane transfer of lipids.

Identifier: GO:0120013
Synonyms: intermembrane lipid transfer activity
Parent terms: is a transporter activity; is a lipid carrier activity
Child terms with annotated genes: sterol transfer activity (1)
Aspect: molecular function
Evidence codes: IEA electronic annotation

Genes annotated directly (1):
- HET1 (Het1p): enables, IEA

Further genes annotated to more specific terms (1):
CD36_60900
